CHEK1
Homo sapiens, Enrichr library BioPlex 2017

Set type: proteins that physically interact with the named protein or belong to its complex
Resource: http://bioplex.hms.harvard.edu/

Genes (16):
- NELL1 (neural EGFL like 1)
- RACGAP1 (Rac GTPase activating protein 1)
- NAT9 (N-acetyltransferase 9)
- TCEAL1 (transcription elongation factor A like 1)
- VAV1 (vav guanine nucleotide exchange factor 1)
- PLA2G10 (phospholipase A2 group X)
- CTSE (cathepsin E)
- BCL2L14 (BCL2 like 14)
- ERCC6L (ERCC excision repair 6 like DNA helicase)
- HLA-DRB5 (major histocompatibility complex, class II, DR beta 5)
- UNC5CL (unc-5 family C-terminal like)
- CHRNA9 (cholinergic receptor nicotinic alpha 9 subunit)
- IL13RA2 (interleukin 13 receptor subunit alpha 2)
- DNAAF11 (dynein axonemal assembly factor 11)
- SNX11 (sorting nexin 11)
- LDLRAP1 (low density lipoprotein receptor adaptor protein 1)
